Organism: Homo sapiens
Source: Harmonizome dataset HMDB Metabolites of Enzymes
Set type: metabolite
Association: protein-metabolite associations by manual literature curation
Measurement: association by literature curation

Genes (108):
AGK, AKAP13, ARAF, ARHGAP29, ARHGAP45, ARHGEF2, ARHGEF28, AWAT1, AWAT2, BRAF, CDC42BPA, CDC42BPB, CDC42BPG, CDIPT, CDS1, CDS2, CEL, CHPT1, CIT, DAGLA, DAGLB, DEF8, DGAT1, DGAT2, DGAT2L6,
DGKA, DGKB, DGKD, DGKE, DGKG, DGKH, DGKI, DGKK, DGKQ, GAL3ST1, GMIP, KSR1, KSR2, LIPC, LIPE, LIPF, LIPG, LPL, MOGAT1, MOGAT2, MOGAT3, MYO9B, PCYT1A, PGS1, PITPNM1,
PLCB1, PLCB2, PLCB3, PLCB4, PLCD1, PLCD3, PLCD4, PLCE1, PLCG1, PLCG2, PLCH1, PLCH2, PLCZ1, PLEKHM1, PLEKHM3, PLPP1, PLPP2, PLPP3, PNLIP, PNLIPRP1, PNLIPRP2, PNLIPRP3, PNPLA2, PNPLA3, PNPLA4,
PRKCA, PRKCB, PRKCD, PRKCE, PRKCG, PRKCH, PRKCI, PRKCQ, PRKCZ, PRKD1, PRKD2, PRKD3, RAF1, RAPGEF2, RASGRP1, RASGRP2, RASGRP4, RASSF1, ROCK1, ROCK2, SGMS1, SGMS2, SLC27A1, STAC3, TNS2,
TRPC3, TRPC6, TRPC7, UNC13A, UNC13B, UNC13C, VAV2, VAV3

Gene set: DG(16:1n7/0:0/18:1n7)
Link: http://www.hmdb.ca/metabolites/HMDB56157
